Organism: Rattus norvegicus
Source: Gene Ontology annotations
Aspect: biological process
Evidence codes: IBA biological aspect of ancestor; IDA direct assay; IEA electronic annotation; IMP mutant phenotype; ISO sequence orthology; ISS sequence or structural similarity

Genes annotated directly (13):
- Adcy10 (adenylate cyclase 10): involved in, IDA PMID:23729662
- Bax (BCL2 associated X, apoptosis regulator): acts upstream of or within, ISO | involved in, ISS; ISO
- Bbc3 (Bcl-2 binding component 3): involved in, IMP PMID:27031958; ISS; ISO
- Becn1 (beclin 1): involved in, IMP PMID:27031958; ISS; IEA; ISO
- Bid (BH3 interacting domain death agonist): involved in, IBA; ISO
- Bok (BCL2 family apoptosis regulator BOK): involved in, ISS; IEA; ISO
- Clu (clusterin): involved in, ISS; ISO
- Ddit3 (DNA-damage inducible transcript 3): involved in, ISS; ISO
- Nupr1 (nuclear protein 1, transcriptional regulator): involved in, IMP PMID:27031958; ISS; IEA
- Pawr (pro-apoptotic WT1 regulator): involved in, IMP PMID:10349840
- S100a8 (S100 calcium binding protein A8): involved in, ISS; IEA; ISO
- S100a9 (S100 calcium binding protein A9): involved in, ISS; ISO
- Tp53 (tumor protein p53): involved in, IMP PMID:27031958; ISS; ISO

Genes annotated directly: involved in, ISO (11):
- Bcap31 (B-cell receptor-associated protein 31)
- Bcl2l11 (Bcl2-like 11)
- Cav1 (caveolin 1)
- Lck (LCK proto-oncogene, Src family tyrosine kinase)
- Mir16-2 (microRNA 16-2)
- Nherf1 (NHERF family PDZ scaffold protein 1)
- Nkx3-1 (NK3 homeobox 1)
- Pmaip1 (phorbol-12-myristate-13-acetate-induced protein 1)
- Septin4 (septin 4)
- Styxl1 (serine/threonine/tyrosine interacting-like 1)
- Taf6 (TATA-box binding protein associated factor 6)

Genes annotated directly: involved in, IEA; ISO (4):
Bclaf1, Fis1, Gsdme, Siah1

Genes annotated directly: acts upstream of or within, ISO (9):
- Bub1 (BUB1 mitotic checkpoint serine/threonine kinase)
- Cyct (cytochrome c, testis)
- Ei24 (EI24, autophagy associated transmembrane protein)
- Flcn (folliculin)
- Il19 (interleukin 19)
- Il20ra (interleukin 20 receptor subunit alpha)
- Mir27b (microRNA 27b)
- Prkra (protein activator of interferon induced protein kinase EIF2AK2)
- Ripk3 (receptor-interacting serine-threonine kinase 3)

Further genes annotated to more specific terms (40):
- Sirt1 (sirtuin 1)
- Ptpn2 (protein tyrosine phosphatase, non-receptor type 2)
- Knl1 (kinetochore scaffold 1)
- Plscr1 (phospholipid scramblase 1)
- Fbh1 (F-box DNA helicase 1)
- Rad9a (RAD9 checkpoint clamp component A)
- Eif5a (eukaryotic translation initiation factor 5A)
- Fbxw7 (F-box and WD repeat domain containing 7)
- Pias4 (protein inhibitor of activated STAT, 4)
- Tp53bp1 (tumor protein p53 binding protein 1)
- Bad (BCL2-associated agonist of cell death)
- Nck1 (NCK adaptor protein 1)
- Nox1 (NADPH oxidase 1)
- Mcl1 (MCL1 apoptosis regulator, BCL2 family member)
- Sfpq (splicing factor proline and glutamine rich)
- Rps7 (ribosomal protein S7)
- Msx1 (msh homeobox 1)
- Park7 (Parkinsonism associated deglycase)
- Mir186 (microRNA 186)
- Rps3 (ribosomal protein S3)
- Ralbp1 (ralA binding protein 1)
- Eif2ak3 (eukaryotic translation initiation factor 2 alpha kinase 3)
- Pdcd5 (programmed cell death 5)
- Serinc3 (serine incorporator 3)
- Vnn1 (vanin 1)
- Sh3glb1 (SH3 domain -containing GRB2-like endophilin B1)
- Rnf183 (ring finger protein 183)
- Mmp2 (matrix metallopeptidase 2)
- Mtch2 (mitochondrial carrier 2)
- Ubb (ubiquitin B)
- Spop (speckle type BTB/POZ protein)
- Tp73 (tumor protein p73)
- Myc (MYC proto-oncogene, bHLH transcription factor)
- Steap3 (STEAP3 metalloreductase)
- Nacc2 (NACC family member 2)
- Rpl26 (ribosomal protein L26)
- Rps3l1 (ribosomal protein S3 like 1)
- Nck2 (NCK adaptor protein 2)
- Skil (SKI-like proto-oncogene)
- Sod1 (superoxide dismutase 1)

GO term: positive regulation of intrinsic apoptotic signaling pathway
Any process that activates or increases the frequency, rate or extent of intrinsic apoptotic signaling pathway.
Identifier: GO:2001244
Synonyms: positive regulation of intrinsic apoptotic pathway; positive regulation of intrinsic apoptotic signalling pathway; positive regulation of mitochondrial-mediated apoptotic pathway
Parent terms: is a positive regulation of intracellular signal transduction; is a positive regulation of apoptotic signaling pathway; is a regulation of intrinsic apoptotic signaling pathway
Regulates: positively regulates intrinsic apoptotic signaling pathway
Child terms with annotated genes: positive regulation of oxidative stress-induced intrinsic apoptotic signaling pathway (10); positive regulation of intrinsic apoptotic signaling pathway in response to osmotic stress (1); positive regulation of intrinsic apoptotic signaling pathway in response to DNA damage (13); positive regulation of endoplasmic reticulum stress-induced intrinsic apoptotic signaling pathway (10); positive regulation of intrinsic apoptotic signaling pathway by p53 class mediator (13)
